# FOXL1 (forkhead box L1)

Organism: Homo sapiens
Source: ChEA3 tissue library, skin
Content: genes co-expressed with the factor in samples of this tissue

Co-expressed genes (300):
TNFRSF10D SLC16A3 AFAP1 FSCN2 EXT1 CITED2 TBX3 SERPINE1 FOXC2 MICAL2 RGS4 RAB11FIP5 LOXL2 PLOD1 PPP1R18 DCLK2 FRMD6 GREM1 CCN1 BCAR1 CHPF2 PDLIM7 ITGA5 GALNT10 CSRP1
RP11-395C17.1 AMOTL2 SSTR1 CD151 MYOF ERGIC1 IKBIP SPOCD1 ADAMTSL1 SLC39A13 TRAM2 FN1 EHD1 MXRA7 FLNC POFUT2 RUSC2 SPARC LMO7 LOX AC008522.1 FKBP10 LTBP1 SMAD7 SEMA7A
TAGLN COL4A1 ATP8B1 SPHK1 RRBP1 CCN2 TPM2 MAP2K3 COL4A2 LASP1 STC2 ANXA6 GNAI2 SAMD4A PCDH10 RCN3 HIC1 PXDN MARCKSL1P1 AMDHD1 TRIO GPR17 ZNF469 SH3BP5L LIF
DAPK3 ZYX RP13-672B3.5 ACTN1 FERMT2 KCTD10 CCDC71L SAPCD2P3 CAVIN1 SERPINH1 P3H1 TRNP1 CALD1 RGMB FMN2 ARHGAP22 CKAP4 ANKRD52 CSNK1D PPP1R26P1 QSOX1 BMP1 PAPPA SURF4 SMAD3
SLC12A4 FGF5 MYADM SEC61A1 INHBA ZBTB12BP SEC24D ASB1 ADAMTS1 CDKN1A CREB3L2 TUBB6 NACC2 FBN1 APCDD1L ADAMTS12 RGS3 SYNJ2 SCARF2 DOK1 TOR4A SAMD11P1 MT-ND5 MARCHF4 SLC22A20P
ANKRD1 COL5A1 RP11-192H23.4 ZHX3 DKK3 LAMC1 C11orf24 MEAK7 SMTN TGFB1I1 GABARAPL1 DMPK COL11A1 MGAT1 OXTR TMEM184B COL5A2 CSF1 LARP6 SLC39A7 KIRREL1 TPM1 TGFB1 TUBB3P2 ATOH8
PCDHGB5 BCL9L CHST3 KCNMA1 UBE2Z ID3 CTIF PLXNA3 RP4-756H11.4 ATOSB PARVA ID1 EFEMP2 PALM2AKAP2 AC011999.1 CACNA1C PLEKHO1 MAFG PEA15 TRIOBP SDF4 RIPOR1 DLX2 MYL9 DENND3
CERCAM RTL8C CCDC85B SYDE1 VASN FEZ2 CD276 PDE1C ARHGEF2 GJD3 IGFBP7 COL1A2 ICAM1 FOSL1 P4HB MAGED1 SNPH NRG1 GLIPR1 DNASE1L1 ITGA11 SHROOM3 PCDHGC5 TGFB2 CANT1
NHERF2 SSH1 QRFP MVP BBS5 NUTF2P5 EMILIN1 SLFNL1 VCL NTN4 LOXL1 NAV1 PLAT TYRO3P HM13 MYOCD RP11-136F16.2 RASA3 KIF7 HDLBP RP11-193I22.2 JPH2 PPP1R3C MTND4P12 GNA12
CCND1 BCAR3 DENND5A GALNT2 EVA1B ATP6V0CP3 SCYL1 ASPH SLC9D1 CCBE1 ECE1 MGLL EHD2 ADAM19 FSTL1 EGLN2 MCFD2 RP11-253M7.3 RHOC TNFRSF12A RIC8A DLGAP4 CTB-75G16.1 TRIM3 GNA11
TNFRSF1A DAP PVR CDC42EP3P1 YBX1P4 TIPARP UCHL1 SPEG CAVIN3 CCDC85A ABLIM3 CREB3L1 DDA1 KRT18P57 STING1 VASP CDC42EP3 MYDGF RFTN1 NPLOC4 RBPMS2P1 TSPAN4 CYB5R3 ZNF746 CRIM1
TSPAN5 COL8A1 AP2A1 BARX1 PCBP4 WDR1 NIBAN2 ENTPD7 ZC3H7B CHPF TFE3 MAFK CNN1 LAYN DRAP1 AHRR CXCL3 TUBB3 MED15 TSPYL4 ARHGAP23 ANKLE2 LRRC17 PCDHGA11 TLN1
